GO term: cellular response to osmotic stress
Species: Schizosaccharomyces pombe
Database: Gene Ontology annotations
Description: Any process that results in a change in state or activity of a cell (in terms of movement, secretion, enzyme production, gene expression, etc.) as a result of a stimulus indicating an increase or decrease in the concentration of solutes outside the organism or cell.
Identifier: GO:0071470
Synonyms: cellular osmotic response; cellular osmotic stress response
Parent terms: is a response to osmotic stress; is a cellular response to chemical stress; is a cellular response to abiotic stimulus
Child terms with annotated genes: osmosensory signaling pathway (1); cellular response to salt stress (2); cellular hyperosmotic response (2); cellular hypotonic response (2)
Aspect: biological process
Evidence codes: IEA electronic annotation; IEP expression pattern; IMP mutant phenotype; TAS traceable author statement

Genes annotated directly (10):
- srk1 (MAPK-activated protein kinase Srk1): involved in, IMP PMID:12080074
- plb1 (lysophospholipase 1): involved in, IMP PMID:12715160
- ptc3 (protein phosphatase PP2C catalytic subunit Ptc3): involved in, IMP PMID:7859738
- gpd1 (glycerol-3-phosphate dehydrogenase Gpd1): involved in, IEP PMID:7498541
- ptc1 (serine/threonine protein phosphatase PP2C catalytic subunit Ptc1): involved in, IMP PMID:7859738
- glo1 (glyoxalase I glo1): involved in, TAS PMID:15714295
- skb1 (protein arginine N-methyltransferase Skb1): involved in, IMP PMID:11278267
- ada2 (SAGA complex subunit Ada2): involved in, IMP PMID:18199689
- wis1 (mitogen-activated protein kinase kinase Wis1): involved in, IMP PMID:7859738; IEA
- sty1 (mitogen-activated protein kinase Sty1): involved in, IMP PMID:12080074

Further genes annotated to more specific terms (5):
pkd2 trk2 tcb1 tcb3 orb6
